glutamatergic synapse
Drosophila melanogaster, Gene Ontology annotations

A synapse that uses glutamate as a neurotransmitter.

Identifier: GO:0098978
Parent terms: is a synapse
Aspect: cellular component
Evidence codes: IBA biological aspect of ancestor; IDA direct assay; IMP mutant phenotype; ISS sequence or structural similarity

Genes annotated directly (3):
- Thor (thor): is active in, IDA PMID:27525480; IMP PMID:27525480
- b6 (b6): located in, ISS
- CG42673 (uncharacterized protein): located in, ISS

Genes annotated directly: is active in, IBA (7):
RhoGAP1A, vlc, Ten-m, Ten-a, Traf6, EndoA, Abp1
